hsa-miR-1914-5p
Homo sapiens, Harmonizome dataset MiRTarBase microRNA Targets

Link: http://mirtarbase.mbc.nctu.edu.tw/php/detail.php?mirtid=MIRT035780
Set type: microRNA
Association: target gene-microRNA associations from low-throughput or high-throughput microRNA targeting studies
Measurement: association by data aggregation

Genes (18):
CCDC43, CCT5, ERF, FDX2, MCM7, NDFIP2, NUP62, PPP2R5D, PRR14L, PTPRF, RALBP1, RPL29, RPL3, SH3KBP1, SLIRP, SRRT, TMF1, TRAPPC12
